Osteoglophonic Dwarfism
Homo sapiens, Harmonizome dataset DisGeNET Gene-Disease Associations

Link: https://www.disgenet.org/browser/0/1/0/C0432283
Set type: disease
Association: gene-disease associations curated from genetic association studies
Measurement: genetic association by data aggregation from genome-wide association and other genetic association studies

Genes (87):
- FGFR2 (fibroblast growth factor receptor 2)
- IL1B (interleukin 1 beta)
- NEUROG2 (neurogenin 2)
- IL6 (interleukin 6)
- TEK (TEK receptor tyrosine kinase)
- MBP (myelin basic protein)
- NFE2L2 (NFE2 like bZIP transcription factor 2)
- SLC25A37 (solute carrier family 25 member 37)
- VEGFC (vascular endothelial growth factor C)
- AQP4 (aquaporin 4)
- PIK3CB (phosphatidylinositol-4,5-bisphosphate 3-kinase catalytic subunit beta)
- USP8 (ubiquitin specific peptidase 8)
- GABPA (GA binding protein transcription factor subunit alpha)
- CASR (calcium sensing receptor)
- MAPK14 (mitogen-activated protein kinase 14)
- PIK3CD (phosphatidylinositol-4,5-bisphosphate 3-kinase catalytic subunit delta)
- FGFR1 (fibroblast growth factor receptor 1)
- GRIN2B (glutamate ionotropic receptor NMDA type subunit 2B)
- CCL2 (C-C motif chemokine ligand 2)
- TSPAN33 (tetraspanin 33)
- KLF2 (KLF transcription factor 2)
- PTEN (phosphatase and tensin homolog)
- GRAP2 (GRB2 related adaptor protein 2)
- RNPS1 (RNA binding protein with serine rich domain 1)
- VEGFA (vascular endothelial growth factor A)
- PIK3CG (phosphatidylinositol-4,5-bisphosphate 3-kinase catalytic subunit gamma)
- XBP1 (X-box binding protein 1)
- CASP3 (caspase 3)
- PIK3CA (phosphatidylinositol-4,5-bisphosphate 3-kinase catalytic subunit alpha)
- ANGPT2 (angiopoietin 2)
- TNFRSF12A (TNF receptor superfamily member 12A)
- BCL2 (BCL2 apoptosis regulator)
- BDNF (brain derived neurotrophic factor)
- THBS1 (thrombospondin 1)
- VSIG4 (V-set and immunoglobulin domain containing 4)
- CRK (CRK proto-oncogene, adaptor protein)
- NTN1 (netrin 1)
- RNF19A (ring finger protein 19A, RBR E3 ubiquitin protein ligase)
- MMP2 (matrix metallopeptidase 2)
- BIRC5 (baculoviral IAP repeat containing 5)
- ANGPT1 (angiopoietin 1)
- HSPA5 (heat shock protein family A (Hsp70) member 5)
- GRIN2A (glutamate ionotropic receptor NMDA type subunit 2A)
- ID2 (inhibitor of DNA binding 2)
- HMGB1 (high mobility group box 1)
- CASP1 (caspase 1)
- TRPC6 (transient receptor potential cation channel subfamily C member 6)
- NOTCH1 (notch receptor 1)
- CASP9 (caspase 9)
- FXYD1 (FXYD domain containing ion transport regulator 1)
- AIMP2 (aminoacyl tRNA synthetase complex interacting multifunctional protein 2)
- EZH2 (enhancer of zeste 2 polycomb repressive complex 2 subunit)
- SERPINF1 (serpin family F member 1)
- ANXA2 (annexin A2)
- SERPINE1 (serpin family E member 1)
- RNF41 (ring finger protein 41)
- AHSA1 (activator of HSP90 ATPase activity 1)
- FGFR3 (fibroblast growth factor receptor 3)
- TNF (tumor necrosis factor)
- ULK1 (unc-51 like autophagy activating kinase 1)
- POLDIP2 (DNA polymerase delta interacting protein 2)
- TSLP (thymic stromal lymphopoietin)
- OCA2 (OCA2 melanosomal transmembrane protein)
- SOD1 (superoxide dismutase 1)
- AKT1 (AKT serine/threonine kinase 1)
- CAT (catalase)
- CBS (cystathionine beta-synthase)
- VWF (von Willebrand factor)
- DDIT3 (DNA damage inducible transcript 3)
- HIF1A (hypoxia inducible factor 1 subunit alpha)
- MOAP1 (modulator of apoptosis 1)
- SEMA3A (semaphorin 3A)
- BECN1 (beclin 1)
- MSC (musculin)
- FKBP3 (FKBP prolyl isomerase 3)
- CXCL10 (C-X-C motif chemokine ligand 10)
- MAPK1 (mitogen-activated protein kinase 1)
- CXCL1 (C-X-C motif chemokine ligand 1)
- PTK2B (protein tyrosine kinase 2 beta)
- MMP9 (matrix metallopeptidase 9)
- SPHK2 (sphingosine kinase 2)
- SIRT1 (sirtuin 1)
- ELK1 (ETS transcription factor ELK1)
- GLRX (glutaredoxin)
- EPHB2 (EPH receptor B2)
- SLC1A2 (solute carrier family 1 member 2)
- IL10 (interleukin 10)
